# 8-oxo-dGDP phosphatase activity

Organism: Xenopus tropicalis
Source: Gene Ontology annotations
Aspect: molecular function
Evidence codes: IBA biological aspect of ancestor; IEA electronic annotation

Catalysis of the reaction 8-oxo-dGDP + H2O = 8-oxo-dGMP + phosphate.

Genes annotated directly (2):
- LOC116406888 (nudix hydrolase 20, chloroplastic-like): enables, IEA; IBA
- nudt18 (nudix hydrolase 18): enables, IBA

Identifier: GO:0044715
Parent terms: is a nucleoside diphosphate phosphatase activity
